# paramesonephric duct of male, rest of

Organism: Mus musculus
Source: Alliance of Genome Resources curated wild-type expression
Aspect: anatomical structure

Genes expressed here (77):
- Ace2 (angiotensin converting enzyme 2): (TS21, RNA in situ)
- Actc1 (actin, alpha, cardiac muscle 1): (TS21, RNA in situ)
- Aldh1a2 (aldehyde dehydrogenase family 1, subfamily A2): (TS21, RNA in situ)
- Apcdd1 (adenomatosis polyposis coli down-regulated 1): (TS21, RNA in situ)
- Arpc1b (actin related protein 2/3 complex, subunit 1B): (TS21, RNA in situ)
- Bacc1 (BPTF associated chromatin complex component 1): (TS21, RNA in situ)
- C4b (complement C4B): (TS21, RNA in situ)
- Canx (calnexin): (TS21, RNA in situ)
- Cd2ap (CD2-associated protein): (TS21, RNA in situ)
- Cdh11 (cadherin 11): (TS21, RNA in situ)
- Cdkn1a (cyclin dependent kinase inhibitor 1A): (TS21, RNA in situ)
- Col23a1 (collagen, type XXIII, alpha 1): (TS21, RNA in situ)
- Col3a1 (collagen, type III, alpha 1): (TS21, RNA in situ)
- Ddr2 (discoidin domain receptor family, member 2): (TS21, RNA in situ)
- Dkk1 (dickkopf WNT signaling pathway inhibitor 1): (TS21, RNA in situ)
- Dlx5 (distal-less homeobox 5): (TS21, RNA in situ)
- Dnajc15 (DnaJ heat shock protein family (Hsp40) member C15): (TS21, RNA in situ)
- Dnm3os (dynamin 3, opposite strand): (TS21, RNA in situ)
- Edf1 (endothelial differentiation-related factor 1): (TS21, RNA in situ)
- Efna1 (ephrin A1): (TS21, RNA in situ)
- Egfl6 (EGF-like-domain, multiple 6): (TS21, RNA in situ)
- Egr1 (early growth response 1): (TS21, RNA in situ)
- Elob (elongin B): (TS21, RNA in situ)
- Emilin1 (elastin microfibril interfacer 1): (TS21, RNA in situ)
- Enc1 (ectodermal-neural cortex 1): (TS21, RNA in situ)
- Gfra1 (glial cell line derived neurotrophic factor family receptor alpha 1): (TS21, RNA in situ)
- Gja1 (gap junction protein, alpha 1): (TS20, RNA in situ)
- Gng2 (guanine nucleotide binding protein (G protein), gamma 2): (TS21, RNA in situ)
- Hoxa10 (homeobox A10): (TS20, RNA in situ)
- Hs3st3b1 (heparan sulfate (glucosamine) 3-O-sulfotransferase 3B1): (TS21, RNA in situ)
- Htra1 (HtrA serine peptidase 1): (TS21, RNA in situ)
- Id1 (inhibitor of DNA binding 1, HLH protein): (TS21, RNA in situ)
- Igfbp2 (insulin-like growth factor binding protein 2): (TS21, RNA in situ)
- Itga9 (integrin alpha 9): (TS21, RNA in situ)
- Kcnab1 (potassium voltage-gated channel, shaker-related subfamily, beta member 1): (TS21, RNA in situ)
- Lamb1 (laminin B1): (TS20, RNA in situ)
- Lef1 (lymphoid enhancer binding factor 1): (TS21, RNA in situ)
- Lgals1 (lectin, galactose binding, soluble 1): (TS21, RNA in situ)
- Lgr5 (leucine rich repeat containing G protein coupled receptor 5): (TS21, RNA in situ)
- Lhx1 (LIM homeobox protein 1): (TS21, RNA in situ)
- Lix1l (Lix1-like): (TS21, RNA in situ)
- Ltbp1 (latent transforming growth factor beta binding protein 1): (TS21, RNA in situ)
- Mbtps1 (membrane-bound transcription factor peptidase, site 1): (TS21, RNA in situ)
- Meg3 (maternally expressed 3): (TS21, RNA in situ)
- Mfap4 (microfibrillar-associated protein 4): (TS21, RNA in situ)
- Msx2 (msh homeobox 2): (TS21, RNA in situ)
- Mybpc1 (myosin binding protein C, slow-type): (TS21, RNA in situ)
- Myo15b (myosin XVB): (TS21, RNA in situ)
- Ndufa11 (NADH:ubiquinone oxidoreductase subunit A11): (TS21, RNA in situ)
- Nphp1 (nephronophthisis 1 (juvenile) homolog (human)): (TS21, RNA in situ)
- Npy (neuropeptide Y): (TS21, RNA in situ)
- Nts (neurotensin): (TS21, RNA in situ)
- Pbx2 (pre B cell leukemia homeobox 2): (TS21, RNA in situ)
- Pdgfa (platelet derived growth factor, alpha): (TS21, RNA in situ)
- Pdgfra (platelet derived growth factor receptor, alpha polypeptide): (TS21, RNA in situ)
- Phlda2 (pleckstrin homology like domain, family A, member 2): (TS21, RNA in situ)
- Prdm1 (PR domain containing 1, with ZNF domain): (TS21, RNA in situ)
- Prickle2 (prickle planar cell polarity protein 2): (TS21, RNA in situ)
- Prss23 (serine protease 23): (TS21, RNA in situ)
- Psme3 (proteaseome (prosome, macropain) activator subunit 3 (PA28 gamma, Ki)): (TS21, RNA in situ)
- S1pr3 (sphingosine-1-phosphate receptor 3): (TS21, RNA in situ)
- Sema5a (sema domain, seven thrombospondin repeats (type 1 and type 1-like), transmembrane domain (TM) and short cytoplasmic domain, (semaphorin) 5A): (TS21, RNA in situ)
- Slc27a2 (solute carrier family 27 (fatty acid transporter), member 2): (TS21, RNA in situ)
- Smarca5 (SNF2 related chromatin remodeling ATPase 5): (TS21, RNA in situ)
- Smoc2 (SPARC related modular calcium binding 2): (TS21, RNA in situ)
- Sox17 (SRY (sex determining region Y)-box 17): (TS21, RNA in situ)
- Sparc (secreted acidic cysteine rich glycoprotein): (TS20, RNA in situ)
- Spint2 (serine protease inhibitor, Kunitz type 2): (TS20, RNA in situ)
- Stc1 (stanniocalcin 1): (TS21, RNA in situ)
- Tbx2 (T-box 2): (TS21, RNA in situ)
- Tdrkh (tudor and KH domain containing protein): (TS21, RNA in situ)
- Tgfb2 (transforming growth factor, beta 2): (TS20, RNA in situ)
- Tmem100 (transmembrane protein 100): (TS21, RNA in situ)
- Tshz3 (teashirt zinc finger family member 3): (TS21, RNA in situ)
- Wnt5a (WNT family member 5A): (TS21, RNA in situ)
- Wnt7a (WNT family member 7A): (TS21, RNA in situ)
- Wnt7b (WNT family member 7B): (TS21, RNA in situ)

Further genes annotated to more specific terms (2):
Slc3a1 Tcn2

Identifier: EMAPA:29185
Parent terms: part of paramesonephric duct of male
Child terms with annotated genes: epithelium of rest of paramesonephric duct of male (9); mesenchyme of rest of paramesonephric duct of male (22)
